LINC00283
Homo sapiens, Enrichr library lncHUB lncRNA Co-Expression

Set type: genes whose expression correlates most with the named gene across public RNA-seq samples
Resource: https://amp.pharm.mssm.edu/lnchub/

Genes (100):
ABHD18, AGO3, ALS2, ANK1, ANKAR, ANKHD1, ANKRD36, ANKRD36B, ATAD2B, ATAD5, ATF7IP2, BDP1, BIRC6, BLTP3A, BPTF, BTK, CARD8, CASP8AP2, CCDC18, CEP152, CEP295, CEP350, CEP57L1, CNTRL, DENND4A,
EBLN2, FAM124B, FAM186B, FCER1A, GAB3, GATA1, GPR174, HEATR5B, HELZ, HERC1, HERC2, HMBOX1, HYCC2, INO80D, INTS6L, ITGA2B, ITGA4, KIAA1586, KMT2A, LRTM3, MAN2A2, MDN1, MGA, MIS18BP1, MPHOSPH9,
MPIG6B, MYB, MYCBP2, NBPF19, NPAT, NUTM2G, OGT, OR11L1, PHIP, PIKFYVE, PPIP5K2, PRP4K, RAPGEF6, RBM15, RBM41, RC3H1, RFX7, RHAG, RIF1, RPAP2, RYR3, SHPRH, SMG1, SON, SPIN4,
SPN, SREK1, TAF1L, TAL1, TEC, TET2, TPP2, TSSK4, TUT4, TXK, UBR4, USP24, USP34, VPS13C, WNK3, ZMYM6, ZNF221, ZNF292, ZNF326, ZNF451, ZNF546, ZNF573, ZNF808, ZNF81, ZNF852
